Gene set: PMC3412851-pone.0042377.s004.xls-up-Associated Gene Name
Species: Homo sapiens
Database: Enrichr library Rummagene signatures
Study: PMC3412851
Set type: gene sets mined from supplementary tables of open-access papers
Resource: https://rummagene.com/

Labelled up (1187):
A2M, AADAC, AADACL2, AAGAB, AAK1, ABCD4, ABHD17B, ABL2, ACAA2, ACACA, ACOT13, ACSBG2, ADAM32, ADAMTS2, ADAMTS6, ADAMTSL1, ADCY5, ADCY9, ADGRG2, ADIPOR2, ADK, ADORA2A, ADRA1B, ADRM1, AGAP1,
AGAP2, AGO4, AGPAT4, AGPS, AIMP2, AK1, AK9, AKAP9, AKR1C1, AKR1C2, AKR1C3, AKR1C4, AKT3, ALDH1A3, ALG13, ALG3, ALKBH3, ALLC, ALS2, AMY1A, AMY1B, AMY1C, AMY2A, AMY2B, ANK1,
ANKDD1A, ANKH, ANKRD34A, ANKRD35, ANKRD44, ANKRD55, ANTXR2, ANXA2, ANXA2P2, AP3S1, APC2, APLNR, APOA1, APPBP2, AQR, ARF1, ARHGAP15, ARHGAP18, ARHGAP40, ARHGAP5, ARID4A, ARMC2, ARMC5, ARMC9, ARNT2,
AS3MT, ASAP1, ASCC1, ASH1L, ASXL2, ATAD1, ATF7IP, ATG10, ATG12, ATP10D, ATP1A1, ATP1B4, ATP6AP1, ATP6V0A2, ATP6V0E2, ATP6V1G3, ATP7B, ATP8A1, ATRIP, ATRN, ATXN1, ATXN7L1, AVL9, AXDND1, BANK1,
BCAR3, BCAS3, BCR, BEAN1, BGN, BICC1, BID, BIN3, BIRC5, BMP1, BMP8A, BMP8B, BNC2, BNIP3L, BRCA1, BRD3, BRWD1, BTBD19, BTBD2, BTBD8, BTBD9, BZW1, C1GALT1, C1RL, C8orf44-SGK3,
CA5B, CA6, CACUL1, CADPS, CALCA, CALN1, CAMTA1, CANX, CAP2, CARD14, CARNMT1, CASK, CASP12, CASP8, CASTOR2, CASTOR3P, CASZ1, CAT, CATSPER2, CBX5, CCAR1, CCDC141, CCDC50, CCDC60, CCDC74A,
CCDC74B, CCL15, CCL23, CCL4, CCL4L1, CCL4L2, CCN4, CCNB2, CCNT2, CCR6, CD160, CD44, CD59, CD6, CDC27, CDC42EP3, CDC50B, CDC73, CDH12, CDRT4, CEBPZ, CELF2, CEMIP, CENPF, CEP126,
CEP295, CEP43, CEP57, CEP95, CERT1, CES2, CFAP126, CFAP206, CFAP61, CFLAR, CHD3, CHD6, CHD8, CHIC1, CHKA, CHMP3, CHORDC1, CIAO2B, CIRBP, CISD1, CLCC1, CLEC4A, CLMN, CMIP, CMTM6,
CNN3, CNNM3, CNP, CNST, COL18A1, COMMD6, COPA, COXFA4L2, CPEB3, CPSF4, CRADD, CRB2, CRELD1, CRIM1, CRLS1, CSF2RA, CSMD3, CTAGE1, CTAGE15, CTAGE4, CTAGE6, CTAGE8, CTAGE9, CTBP1, CTDNEP1,
CTNNA2, CTNNB1, CTSO, CUL1, CUL4B, CXADR, CYP17A1, CYP21A1P, CYP21A2, CYREN, DAAM2, DBNDD2, DCAF4, DCAF4L1, DCAF4L2, DDX10, DDX3X, DDX5, DENND1B, DENND3, DESI1, DESI2, DEXI, DGCR2, DHFR,
DHFR2, DHX15, DHX35, DIAPH1, DIP2C, DIPK1B, DLAT, DLGAP1, DMD, DNA2, DNAAF2, DNASE1L1, DNM3, DOLK, DOP1A, DPH5, DPM2, DPYD, DTD1, DTWD2, DTX2, DUSP4, DUSP7, DYNLL1, DYNLL2,
DYRK2, ECE2, ECHDC1, ECSIT, EDA, EDN1, EEF1G, EEF2KMT, EEIG1, EGFLAM, EGR3, EHMT1, EIF4A1, EIF4E3, ELAPOR2, ELK4, ELMO1, ELOB, EMX2, ENG, ENO1, ENOPH1, ENPP1, ENTPD1, EPB41,
EPB41L4A, EPB41L5, EPS15, EPS15L1, ERCC6, ERCC6L2, ERG, ERGIC3, ERICH6, ESRP2, ETS2, EXOC4, EXOC6B, EXPH5, EYA2, F11R, FAM110A, FAM135A, FAM151B, FAM156A, FAM156B, FAM184B, FAM20B, FAM222B, FAM47E,
FAM47E-STBD1, FAM86B1, FAM86B2, FANCC, FAR2, FAT3, FBLN2, FBRS, FBXL13, FBXL20, FBXW4, FEM1C, FER, FGD4, FGD6, FGF13, FGF14, FGFR1OP2, FGGY, FKBP5, FLRT2, FMN2, FOSL2, FOXN3, FRAS1,
FRAT2, FREM3, FRG1, FRK, FRMPD4, FTCD, FTO, FUBP3, GAB1, GABARAP, GABPB1, GABPB2, GALNT1, GALNT10, GALNT15, GALNT18, GAPDHS, GARIN4, GATC, GCM2, GCNT2, GDF11, GFOD2, GGA3, GGNBP2,
GIGYF2, GJD3, GLB1, GLG1, GLRX5, GLS, GMDS, GMEB2, GNA14, GNAI3, GNPTG, GOLPH3, GON4L, GPBP1L1, GPHN, GPHRA, GPHRB, GPN3, GPR157, GRAMD1C, GRAP, GRAPL, GRIN2B, GTF3C3, GUCY1A1,
GYS1, H2AC18, H2AC19, H2AJ, HACD2, HAND2, HAUS7, HDAC4, HDLBP, HEATR1, HECW2, HELZ, HHIP, HIF1A, HIKESHI, HILPDA, HINT1, HJV, HMGB1, HNRNPA1, HNRNPA1L2, HNRNPA1L3, HNRNPDL, HNRNPK, HNRNPU,
HORMAD2, HOXA1, HOXA11, HOXA3, HOXA4, HOXB2, HOXB3, HOXB9, HOXC4, HOXC6, HOXC9, HOXD10, HOXD8, HOXD9, HP1BP3, HSD17B1, HSDL2, HSF2BP, HSPA4L, HYCC2, IBA57, IFI44, IFI44L, IFT172, IFT46,
IGFBP7, IGLL1, IGLL5, IL15RA, IL17D, IL17RA, IL17RC, IL6ST, ILRUN, INHBA, INO80D, INPP5B, INPP5F, INTS6, INVS, IPO13, IRAK3, IREB2, IRF2BP2, IRF6, ISY1, ISY1-RAB43, ITCH, ITGA10, ITPRIPL2,
ITSN2, JAKMIP3, JAM3, JMJD1C, JMJD4, JMY, JPH3, KALRN, KANK1, KANSL1L, KCNG3, KCNMB3, KCNQ1, KCNQ3, KCNV2, KDM1A, KDM2A, KDM2B, KDM5C, KIAA0825, KIAA1217, KIAA1671, KIAA1958, KIF11, KIF13A,
KIF23, KIFC1, KIZ, KLF17, KLF6, KLHDC1, KLHDC2, KLHL23, KLHL6, KMT2C, KMT2E, KPTN, KRT18, L3MBTL4, LAGE3, LAMA3, LAMA5, LAMP2, LAMTOR3, LATS2, LBX2, LCAT, LCORL, LDB2, LDLRAD3,
LGALS8, LHPP, LHX2, LIMS1, LINGO1, LIX1L, LMF1, LMNTD2, LONP2, LOXL1, LPIN2, LPP, LRCH2, LRCH3, LRR1, LRRC27, LRRC37A, LRRC37A2, LRRC37A3, LRRC37B, LRRC40, LRRFIP1, LRRK1, LSG1, LST1,
LYG1, LYST, MAGI1, MAGOH, MAN1B1, MAP4K3, MAP7, MAPK14, MAPKAPK2, MAPKAPK5, MAPRE2, MAPT, MAT2A, MBNL2, MCF2L, MCMDC2, MCRIP2, MCTP2, MCTS1, MDM2, MED19, MED30, MELTF, MERTK, MESD,
MET, METAP1, MFAP3, MGAT1, MGAT2, MIA2, MIA3, MICAL2, MIGA1, MINK1, MLLT10, MMP24, MNX1, MORN1, MPND, MPPE1, MR1, MRPS22, MRPS27, MRPS31, MRPS6, MRPS7, MSH6, MSRB3, MTF1,
MTFP1, MTHFD1, MTSS1, MTX1, MVD, MYADM, MYCN, MYLK, MYSM1, MZT2A, MZT2B, N4BP2L2, NAALADL2, NAPA, NCOR1, NCR3, NDUFB2, NEGR1, NEK7, NEMF, NENF, NFATC3, NFIB, NHLRC2, NIM1K,
NLK, NMBR, NME1-NME2, NME2, NME2P1, NME7, NMT2, NNT, NOP14, NOP56, NR2F2, NR3C1, NR4A1, NR4A3, NR6A1, NRDC, NRXN3, NSD1, NSMCE1, NSMCE2, NTM, NTN4, NUDT17, NUFIP2, NUP153,
NUP210L, NUP62CL, NUTM2A, NUTM2B, NUTM2D, NUTM2E, NUTM2F, NUTM2G, NYX, ODC1, OGFOD3, OGFR, OIT3, OR10T2, ORMDL2, OSBPL9, OSGEPL1, P3H2, PACRG, PAFAH1B2, PAM, PAN3, PAPSS1, PAQR5, PARD3,
PARG, PARM1, PARP8, PAXIP1, PCBP1, PCDH11X, PCDH11Y, PCGF1, PCGF3, PCSK5, PCYT1B, PDCD4, PDCD6IP, PDE1C, PDE2A, PDE4DIP, PDE8B, PDIA3, PDIA5, PDS5A, PDZD2, PDZK1, PDZK1P1, PEAK1, PEBP4,
PEX11B, PGM3, PGM5, PHC3, PHF14, PHRF1, PIAS3, PIGK, PIK3CD, PIKFYVE, PIN4, PIP5KL1, PITPNB, PITPNM2, PJA2, PKD1L3, PKP4, PLAC1, PLAGL1, PLCH1, PLCH2, PLPP1, PLXNA2, PLXNC1, PMS2,
PODXL, POLE2, POLK, POLR1E, POLR3C, POLR3GL, POM121, POM121B, POM121C, POPDC3, POU2F1, PPOX, PPP2R2A, PPP2R3C, PRDM11, PRKAG2, PRKAR1B, PRKAR2A, PRKCE, PRKCH, PRKCQ, PRLR, PROSER2, PRRC2B, PRRC2C,
PRSS1, PRSS2, PRSS3, PRSS38, PRSS3P2, PRSS57, PSIP1, PSMA3, PSMA8, PSMB7, PSMB8, PSMD14, PSMD5, PSMD6, PSMD7, PSMG4, PSPC1, PTCD1, PTCD2, PTGER3, PTP4A1, PTPN14, PTPRC, PTPRD, PTPRG,
PTPRM, PTPRN, PTPRN2, PTPRT, PURA, PVRIG, PYROXD1, QKI, RAB10, RAB11A, RAB11B, RAB11FIP2, RAB3GAP2, RAB5IF, RAB7A, RABGAP1, RABL2A, RABL2B, RAC1, RAD51B, RAF1, RALGPS2, RAMP2, RASA2, RASGRF2,
RBBP9, RBM34, RBM39, RBPMS, RCAN1, RCC1, RCHY1, RCOR1, RDX, RECQL, REPS1, RERE, REV3L, RGMB, RGS20, RHCE, RHD, RHOXF1, RIPOR3, RMND5A, RNASEH1, RNASEH2B, RNASEL, RNF103, RNF103-CHMP3,
RNF11, RNF115, RNF13, RNF135, RNF207, RNF32, RNFT2, RO60, ROBO2, ROR1, RORA, RPGRIP1L, RPH3AL, RPL36A, RPL36AL, RPL37A, RPL37AP8, RPP38, RPS2, RPS29, RREB1, RRP7A, RRP7BP, RSBN1L, RSU1,
RTCA, RUNX1, RUNX1T1, RUVBL2, S1PR1, SAMD4A, SAP30L, SARNP, SATB2, SAXO1, SCARB2, SCCPDH, SCML2, SCOC, SCUBE3, SDCCAG8, SEC14L1, SEC14L2, SEC24D, SEMA3E, SEMA4D, SENP7, SERF1A, SERF1B, SERHL,
SERHL2, SERINC5, SET, SETD7, SETDB1, SETSIP, SF1, SFMBT2, SFRP1, SGK3, SGPP2, SH3BP5L, SHH, SHMT2, SHOC2, SHROOM4, SIAH1, SIDT1, SIGLEC10, SIGLEC11, SIGLEC16, SIK3, SKAP2, SLA2, SLC12A2,
SLC15A3, SLC16A4, SLC17A5, SLC1A5, SLC22A13, SLC22A23, SLC22A4, SLC22A5, SLC24A2, SLC25A13, SLC25A21, SLC25A34, SLC25A46, SLC26A4, SLC29A3, SLC2A14, SLC2A3, SLC2A5, SLC2A7, SLC38A2, SLC39A10, SLC44A3, SLC4A5, SLC75A1, SLC7A4,
SLC9A3, SLC9B1, SLF2, SMAD1, SMARCA5, SMARCAL1, SMARCE1, SMCO4, SMN1, SMN2, SNAI3, SNAP47, SND1, SNX8, SOD1, SOD2, SOX8, SP3, SPCS3, SPECC1L, SPEN, SPIDR, SPIN1, SPPL2A, SPPL2C,
SPPL3, SPTBN1, SRGAP1, SRP9, SRPK2, SRSF1, SRSF11, ST3GAL1, ST6GALNAC4, ST6GALNAC6, STAG2, STAG3, STAU1, STIM1, STK3, STX3, SUCNR1, SULT1A1, SULT1A2, SULT1A3, SULT1A4, SUMO1, SV2C, SVIL, SYNE1,
SYNGR2, SYNPO2, SYT2, SYTL4, TAF1A, TAF9B, TAGAP, TAOK1, TAOK3, TAP1, TASOR2, TBC1D22A, TBL1XR1, TBL2, TCF12, TCF7L1, TESC, TESK2, TFCP2, TFDP2, TFIP11, TGFBR2, THADA, THBS3, THOC2,
THUMPD2, TIA1, TICAM2, TIMM10, TIPARP, TJP1, TLDC2, TLK2, TM6SF1, TMA7, TMA7B, TMC1, TMED7, TMED7-TICAM2, TMEM131, TMEM132A, TMEM140, TMEM147, TMEM161B, TMEM233, TMEM245, TMEM254, TMEM255A, TMEM263, TMEM41B,
TMEM44, TMEM64, TMEM82, TMX2, TNFRSF10A, TNFRSF10B, TNFRSF10C, TNFRSF10D, TNFRSF14, TNFSF10, TNPO1, TNPO3, TNRC6A, TNRC6B, TNXA, TNXB, TOMM20L, TOMM6, TOP1, TOP3A, TOR1AIP1, TOR1AIP2, TP63, TPRG1, TPST2,
TPT1, TPT1P8, TRAF3IP2, TRAF3IP3, TRAF6, TRAM2, TRAPPC6B, TRHDE, TRIM2, TRIM34, TRIP11, TRNAU1AP, TSBP1, TSHZ2, TSHZ3, TSLIG3A, TSPAN4, TSTD1, TTC21B, TTC28, TTC39C, TTN, TUT1, TVP23B, TVP23C,
TVP23C-CDRT4, TWIST1, TXNIP, TXNRD2, TYROBP, UACA, UBAC2, UBAP1, UBE2B, UBE2H, UBE2K, UBE2L3, UBE2L5, UBE3A, UBL7, UBR7, UBXN7, UCHL5, UFC1, UFSP2, UHMK1, ULK4, UNC13B, UNC5B, UNC5C,
UNKL, URGCP, URI1, USP21, USP27X, USP32, USP34, USP6, USPL1, UTY, VAPB, VASH1, VIM, VIPR2, VPS35L, VWA5B2, VWA8, WAC, WDFY2, WDFY4, WDR47, WDR90, WHR1, WNT3A, WNT9A,
WWC2, WWOX, XCL1, XCL2, XKR4, XRRA1, YIPF6, YY1AP1, ZBTB16, ZBTB33, ZBTB37, ZC3H11A, ZC3H11B, ZDHHC20, ZDHHC9, ZEB1, ZEB2, ZFAND1, ZFHX3, ZFPM2, ZFTA, ZMAT1, ZMYM2, ZMYM3, ZNF106,
ZNF117, ZNF143, ZNF25, ZNF267, ZNF280D, ZNF286A, ZNF286B, ZNF318, ZNF367, ZNF383, ZNF449, ZNF486, ZNF490, ZNF496, ZNF506, ZNF532, ZNF595, ZNF668, ZNF679, ZNF704, ZNF708, ZNF716, ZNF718, ZNF722, ZNF726,
ZNF728, ZNF732, ZNF735, ZNF8, ZNF836, ZNF841, ZNF90, ZNFX1, ZSCAN2, ZSCAN30, ZSWIM6, ZYX
